Organism: Rattus norvegicus
Source: Alliance of Genome Resources disease annotations
Evidence codes: IEA electronic annotation

Associated genes (1):
- Scarb2 (scavenger receptor class B, member 2): implicated via orthology, IEA based on SCARB2 (Hsa)

Disease: progressive myoclonus epilepsy 4
A progressive myoclonus epilepsy characterized by progressive myoclonic epilepsy often associated with renal failure that has material basis in homozygous or compound heterozygous of mutation in the SCARB2 gene on chromosome 4q21.1.
Identifier: DOID:0111444
Synonyms: action myoclonus-renal failure syndrome; AMRF; EPM4; myoclonus nephropathy syndrome; myoclonus-nephropathy syndromes; progressive myoclonic epilepsy 4
Parent terms: is a autosomal recessive disease; is a kidney failure; is a progressive myoclonus epilepsy
